Organism: Homo sapiens
Source: Harmonizome dataset GDSC Cell Line Gene Expression Profiles
Set type: cell line
Association: gene-cell line associations by differential expression of gene across cell lines
Measurement: gene expression by microarray

High expression (195):
ANKRA2, PLA2R1, RIT1, PDCD10, SLC25A51, SLC30A5, WDR47, SPARCL1, SEC14L1, FOXE1, TAF7, SEC62, NMT1, FAM20B, PSMD12, CSNK1G3, SENP5, TRIM52, RAD51D, NKRF, CRIPT, OSTF1, SEPHS2, SFXN1, MYNN,
SEPTIN10, NAP1L2, DHX8, F2RL2, PSMD11, MAGEA4, TVP23B, MAGEF1, SPAST, E2F6, ETFB, PEX13, GCLM, ACAP2, CYP4F11, ABCC1, AOC2, ALDH3A2, ZNF652, HBEGF, ISG20L2, DCAKD, AOC3, HEXIM1, MCTS1,
TOR3A, EIF4A2, NXF2, TDP2, ABHD3, TFRC, VCP, UBE2D2, YIPF4, PIK3CA, PTRH2, SIX5, GPX2, SEC22B, POLR2H, PDHX, NAT9, PURA, NTRK2, MANSC1, GORASP2, ACTL6A, AKR1B10, RPS6KB1, LRRC59,
TAF13, NFE2L2, SOX2, RDH11, ADH7, ADIPOR1, SRP19, MTERF1, STXBP3, CLTC, USP46, RPS6KC1, ABCC2, RBM19, HHEX, PSMA5, HPRT1, COPB2, UBE2G1, CCT4, BDH1, ZBTB5, PHF3, GSTA1, GOSR2,
SPTLC1, FAM8A1, TMEM177, TMCO1, ECT2, REV1, PPP2R5C, CREB3, TMEM50B, EN2, ATP1B3, SPP1, MERTK, COQ10B, FZD10, TEX2, PI3, SRP54, UBL4A, IFT27, KAT8, SPAG9, ATF6, PRPSAP2, IFT20,
ALG3, DRC9, USP21, ARF4, PGD, CDX4, CPAP, KCNH4, RFC4, ACBD3, UBE2A, ANKRD40, GAST, CA7, NSUN3, THUMPD2, ZBTB11, CWC25, ITM2B, PGRMC1, ADAM17, FXR1, GUCY1B1, SLC52A1, CYRIB,
MIS12, PSPH, CDC37, BCAT2, RPL39L, GLTP, NIPSNAP2, TTC13, NUDT21, CEP97, IL23A, MAPK9, NSF, DDX1, TSLIG3A, WDR44, G3BP2, CABYR, UEVLD, PCYT1A, VRK2, UBE2Q1, RBM12, JMJD6, SERINC5,
GOLGA5, SLC20A2, SLC6A6, FAF2, HSD17B4, TBCCD1, CSTA, PSMD14, APOO, SENP2, EIF2B2, LRP8, HSD17B12, SQSTM1, CREG1, ALDH3A1, ROM1, WNT2B, USO1, KCTD20

Low expression (175):
POMT1, CAPZB, ACTB, ZNF592, TRAPPC10, WASHC4, RNF25, DCUN1D2, PLXNC1, PMPCA, RETSAT, QPRT, ALOX5, ALOX12, TRIT1, PXMP2, ACTR8, STAG3, EDF1, TGM2, GLRX, CDK19, TRIM66, POM121, BAP1,
TBC1D2B, ZNF638, SPTAN1, IQSEC1, MAP3K20, UBA1, STARD5, FPGS, TLX2, ASMTL, IGFBP6, ZNF544, ACAA1, TMOD1, MCM3AP, HYI, SERPINB9, DNAJC1, SERPINI2, TFPI, CFHR2, ENTR1, NFYC, MAD1L1, WASHC3,
PHLDB1, EXOSC10, AVIL, TRAF2, GFER, PLCB3, OSGEP, ITPA, PLSCR1, ANKLE2, RBM5, GNB1, EXOG, ZBTB40, MAT2A, EIF3A, RNF10, CPVL, KDM3B, TMC5, ANXA6, ECHDC1, PPP6R3, GATB, LYPLA2,
NUP188, SHARPIN, WIPF1, REXO4, FZD4, ABL1, CDH12, ICAM1, C5, FGF1, TEX261, DLX2, HPX, NELFB, PRDM4, UPF3A, UPK2, LY6G6C, ZNF549, GPS2, SENP6, CACNA1G, INTS9, HTR4, DNAJB12,
SET, TUBGCP2, USP47, TXNIP, NUDC, CIDEC, TRO, DNAJC11, GADD45GIP1, ZNF34, ARL6IP4, KDM4D, CCT7, GDF5, SNAPC4, TSC2, PPME1, POU2F2, TPO, RFX2, SCMH1, SENP3, FASLG, POLR2E, WDR6,
SURF1, ACTR1A, ENC1, PCBP4, ZNF365, SLC9A1, EIF4EBP2, ST8SIA3, SLC16A4, OXSR1, DSE, MAP2K2, CTRL, NTAN1, GCHFR, HNRNPU, NCOR2, CUEDC2, CCDC92, VPS16, ATP6V1H, BDH2, ZFTRAF1, TNR, ATP5PO,
FBXO31, DYRK1A, ODAD2, PRMT7, PRP4K, HRH1, UBE2G2, ZNF142, TSR2, UBE4B, ARHGEF3, INE1, SPOCK3, FGL1, LATS1, TBC1D19, CYTH4, ADD1, ITSN1, ARHGEF6, BATF, LHX1, HAB1, SLC9A5, P2RX5

Gene set: LC-1F
A immortal human cell line cell that has the characteristics: Lung Cancer-1/squamous, floating variant, the same patient as RCB0455 LC-1/sq. (Cell Line Ontology, CLO_0050026)
